abolished MTREC complex binding
Schizosaccharomyces pombe, PomBase single-locus phenotype annotations

A molecular function phenotype in which MTREC complex binding by a gene product (usually a protein) in a mutant does not occur. The affected gene product may be encoded by the mutated gene, or by a different gene.

Identifier: FYPO:0005862
Synonyms: abolished NURS complex binding; MTREC complex binding abolished
Parent terms: is a abolished protein-protein interaction; is a abnormal protein complex binding

Genes whose perturbation gives this phenotype (1):
- mmi1 (YTH family RNA-binding protein Mmi1): mmi1delta (deletion, Co-immunoprecipitation experiment) PMID:26942678
